Organism: Homo sapiens
Source: Probes & Drugs

Targets (4):
- PDE4C (phosphodiesterase 4C): biochemical pActivity 5.86
- PDE4A (phosphodiesterase 4A): biochemical pActivity 6.97
- PDE4D (phosphodiesterase 4D): biochemical pActivity 8.61; cellular pActivity 7.66
- PDE4B (phosphodiesterase 4B): biochemical pActivity 6.38

Compound: PD119317
